# Mitochondrion

Organism: Homo sapiens
Source: Harmonizome dataset COMPARTMENTS Text-mining Protein Localization Evidence Scores 2025
Set type: cellular component
Association: protein-cellular component associations from automated text-mining of biomedical literature
Measurement: association by text-mining

A semiautonomous, self replicating organelle that occurs in varying numbers, shapes, and sizes in the cytoplasm of virtually all eukaryotic cells. It is notably the site of tissue respiration. (Gene Ontology, GO_0005739)

Genes (1000):
BCL2, CASP3, PPARGC1A, BAX, CYCS, AKT1, TP53, CASP9, INS, MTOR, IL6, TNF, IL1B, BCL2L1, SIRT1, ANXA5, CASP8, HIF1A, GAPDH, PIK3CA, PIK3CG, PINK1, PIK3CB, PPARG, MFN2,
TFAM, UCP1, GPX3, SIRT3, VDAC1, GPX2, GPX7, GPX8, GPX5, GPX6, HMOX1, SOD2, PPARA, DNM1L, TGFB1, PARP1, COX4I1, NFE2L2, APAF1, MYC, SNCA, PRKN, TOMM20, STAT3, IFNG,
BECN1, MCL1, UCP2, JUN, BCL2L11, CD8A, CD4, MFN1, DNAH8, IL10, NFKB1, HSPA4, DIABLO, FIS1, IGF1, GPX4, IDH2, SOD1, CASP1, PKM, TLR4, LEP, APP, XDH, MAPK3,
MAOB, GSK3B, BDNF, PTEN, IDH1, CS, CCL2, SLC2A1, ADIPOQ, CPT1A, GPT, PPIF, ATG5, BNIP3, KEAP1, CTNNB1, LDHA, ACO2, FOXO3, HSP90AA1, SLC2A4, APOE, EGFR, HSP90AB1, GSR,
IL18, CYBB, CXCL8, PIK3C3, ESR1, IL1A, XIAP, MAVS, PARK7, MAOA, GCG, FASLG, CREB1, PTGS2, MCU, SREBF1, NOX4, FOXO1, CCND1, HSPA5, CD36, TH, SQSTM1, ATG7, PMAIP1,
MMP9, ACO1, MAP1LC3B, ULK1, HSPA9, UCP3, SCARB1, RPS6KB1, SCARB2, NRF1, CKM, CPT2, CKB, CKMT1B, TSPO, CKMT2, PPARGC1B, SDHA, BIRC5, EGF, ACLY, ATM, IL4, MFF, IL2,
NQO1, PTPRC, SDHB, CASP7, STK11, INSR, SRC, PTGS1, MYH14, FGF21, FXN, POLGARF, PDK4, RIGI, CYP2E1, ACOX1, CDKN2A, ERBB2, DNTT, EIF2AK3, ALDH2, PRKACB, BNIP3L, FADD, MAPK8,
PRKACG, CALM3, SIRT5, IFNB1, IRS1, ESRRA, PPARD, ENDOG, IRF3, VIM, HDAC9, COX4I2, SIRT2, CD44, SIRT4, CD274, ACE, CALML3, CDPF1, CALML5, CALML4, ICAM1, CALML6, TNFRSF10B, ITGAM,
ITPR1, CGAS, BCL2L2, TNFRSF1A, ITPR3, TFRC, MAP3K5, HTRA2, H6PD, NGF, CD34, NAMPT, PNPLA2, RTL10, HMGB1, FN1, TBK1, MDM2, GLS2, LRRK2, SLC6A3, NOX1, SIRT6, CYP11A1, TOMM40,
MAPT, FASN, ATF6, PPIG, H3-4, MMP2, H3-5, H3-7, STAT1, MB, XBP1, NFKBIA, PRDX3, UQCRC2, FUNDC1, PCNA, FOS, PRDM16, DDIT3, ERN1, EPAS1, IFNA1, POMC, HMGCR, TLR2,
RIPK1, HSPD1, CDK4, ACADM, TXNIP, EDN1, CSF2, JAK2, TARDBP, CDK2, TLR9, MPO, ACSL4, CPT1B, KIT, IFIH1, FOXP3, MYD88, GSDMD, VCAM1, ATG12, DHODH, NDUFB8, GFAP, TNFRSF10A,
FDX1, LIPE, MDH2, DUOX1, BRAF, RYR2, UQCRFS1, GOT2, CDK1, AIF1, GLRX, TNFSF10, CPT1C, DENR, CFLAR, CCL5, TXN2, GABARAPL1, TOMM70, IMMT, PECAM1, TFEB, MLKL, SIRT7, ACADVL,
SDHD, SOX2, TCHP, ACACA, CCNB1, RIPK3, PDHA1, SLC16A3, ESR2, CTSB, PGK1, SCD, CASP2, SDHC, ACADL, CXCR4, PFKFB3, HADHA, G6PC1, SLC2A3, GABARAPL2, SLC5A2, HSPB1, DLAT, EIF2AK2,
LAMP1, PHB2, LOC102724560, BCL2A1, IL13, FABP4, LOX, IGF1R, PFKM, CTLA4, FNDC5, ATP5F1B, CD68, SLCO6A1, CALR, CD38, SLC16A4, RYR1, GCLC, SLC7A11, DNMT1, CIDEA, POU5F1, ABL1, ATF4,
CD19, BBC3, ADRB3, MSTN, PSEN1, EIF2S1, ARG2, CCNL2, HSPB3, CXCL12, BRCA1, ACHE, HSPA8, TWNK, ATP5F1A, FLT3, OGG1, NDUFS4, KRT76, NR1H4, GLB1, HADHB, GZMB, OPTN, HMGCS2,
TXNRD1, MT1E, TXNRD2, CAV1, TLR3, CANX, BACE1, HPRT1, ATP4A, RPTOR, ACE2, RHOT1, TERT, LOC124905743, DUOX2, BIRC2, FTH1, OGDH, PCK2, LPL, GJA1, ATP12A, HSPB2, SERPINE1, IDO1,
KDR, GLP1R, SHMT2, TOMM22, THY1, HPGDS, MYH6, TRAF6, FCGR3B, BAK1, DPP4, CTSS, FBXO32, NANOG, FGF7, MIEF2, GHRL, PGAM5, BID, HSPE1, NNT, SLC2A2, GLUL, IKBKB, EIF4EBP1,
B2M, MICU1, CD28, GPT2, NDUFA9, PCK1, PRDX1, NDUFS1, E2F1, ACSL1, AHR, NPPA, NCF1, SMAD3, NFE2, CCL3, AIM2, TSC2, H2AX, FDXR, MAP2K1, CASP6, CXCL1, KLF4, HDAC1,
POTEF, ECHS1, TBL1X, CCNA2, RHOA, APEX1, SLC1A5, MAP1B, CD86, SLC25A20, MAP1S, CYP3A4, NDUFS3, CSF3, ACSS1, SOD3, MRC1, ACSS2, COX5B, MAF, CYP19A1, DHFR, PARL, CALCOCO2, HSP90B1,
EP300, GDF15, COL1A1, FGF10, CTSD, LCN2, FUS, MTHFD1, MAP1LC3A, PHB1, PDCD1, NR4A1, RETNLB, ABCG2, ACAA2, MAPK1, SIGMAR1, DNAJB1, GCLM, RETN, HSPA1B, MATK, PLIN1, FGF4, SMAD2,
CLPP, FGF9, FGF8, POLRMT, TPI1, ISCU, ABCB1, RBFOX3, ATF3, TRPV1, RUNX2, FGF5, FECH, ABCA1, CCR2, NOTCH1, ITGAX, MTHFD2, ATG3, LGALS4, FGF20, PROM1, HADH, BMAL1, OMA1,
TIMP1, FGF18, IGF2, G6PC3, IL15, LCK, ATG16L1, CD300C, DGAT1, COX8A, MIURF, PRODH, DHX58, FGF17, IRF7, FGF3, SLC16A1, NDUFV1, COX5A, MTR, FGF16, FGF6, CAMKK2, CD40, SNAI1,
CSF1, NFS1, G6PC2, CDK5, TLR7, FGF22, HRK, EGR1, MAPK14, HDAC6, SLC25A4, CDK6, MMUT, RELA, STAT5B, STAT5A, CISD1, UCN, VDAC3, PRDX2, TJP1, SLC11A2, CP, UQCRC1, CHEK1,
NR3C1, CCL4, SREBF2, LDLR, CCN2, AKR1B1, APOB, TFB2M, AGER, SHMT1, CYP17A1, NT5E, CA9, IL7, IRS2, SLC25A1, GSTP1, CCNA1, MMP3, AKT2, MYOD1, TIGAR, YME1L1, DNMT3A, KCNA3,
RPS6KB2, LAMP2, HSD3B1, RB1CC1, RAG1, BIRC3, NDUFS2, IL3, CYBA, VCP, BCHE, PDGFRA, CRYZ, HAMP, PDK2, IL7R, ATG13, VWF, CYP27A1, CYP1A2, CD80, XPR1, SLC25A6, CYP1A1, DICER1,
DNM1, EIF4E, CEBPA, KAT2B, SOCS3, SLC8B1, HAVCR2, PLIN2, TREM2, CX3CR1, ATP5IF1, CDKN1B, COX17, JAK1, COX10, KNG1, AGTR1, SLC1A2, TRADD, EEF1A1, CHCHD4, SPG7, BCAT2, OCLN, NBR1,
CTRL, IL33, ATG14, COMT, LMNB1, IL5, DIO2, EZH2, CLU, CYB5A, MARCHF5, EGLN1, NKRF, CYP2B6, AASDH, PDGFRB, SLC18A2, NTRK1, ATP5PO, CDH2, SESN2, CD163, CHUK, HDAC3, AIFM2,
SELE, SYP, GABARAP, SLC25A5, CSF1R, CYB5B, MPST, APOA1, NDUFA13, ACACB, NPY, SHH, GADD45A, IMPDH2, PGR, HMGCS1, ACOX3, H2BC21, EHHADH, ALDH1A1, S100B, SOX9, CD63, MYB, NLRP3,
CYP7A1, NES, KCNJ11, DGAT2, BGLAP, IRF1, TRIM63, PDHB, NTRK2, SLC25A12, ERVW-1, ENG, ATP13A2, PTPN1, SURF1, IKBKE, KAT2A, HDAC2, ESRRG, MUL1, SLAMF1, PHGDH, GLRX2, TET2, STIM1,
TNFSF11, NRAS, CRAT, OXA1L, PRKDC, HRAS, SMAD4, EPCAM, FGF13, SPHK1, CCR7, LOC112694756, NDUFV2, TFB1M, COXFA4, COX7A1, PCDHB16, GJB2, SSBP1, PPID, MLYCD, LIAS, ACADS, BMF, KL,
TAC1, IREB2, PCSK1, ADIPOR1, LTF, DGUOK, LAG3, FABP3, ASS1, EIF2AK4, PSEN2, LRPPRC, RICTOR, CASP10, TOP2A, HAVCR1, BIK, STUB1, SLC40A1, TBP, NLRC4, CDC42, NCOA4, TYMS, PRKCA,
MRPS7, NOX5, NLRP1, RHEB, COQ9, FTL, FTO, ISG15, ETFDH, GPD2, CD9, REL, MYOG, MYCN, PRG2, CD24, ABCB7, CD47, DDIT4, CAMK4, DHFR2, PPIA, OTC, NCAM1, ATP5PF,
ELANE, TRAF3, IDH3A, ITGB1, IDO2, KITLG, PYGM, OXCT1, RPS6, GBA1, XRCC6, MPC1, CD69, NDUFS8, GSDME, CCR5, IL1R1, PYGB, UCHL1, CEBPB, TNFRSF9, MTHFR, PYGL, NR4A2, AMBRA1,
GRIN2B, NCF2, SLC25A19, ERLN, NMNAT1, PLAT, NPPB, DFFA, ATP2A2, OGA, DFFB, FLT1, COQ2, CDH5, SUCLA2, ZEB1, TKT, PTK2, ALAS2, ERVFRD-1, SERPINA1, MYH7, PYCARD, SLC3A2, SAMM50,
HDAC4, BMP4, ALDH7A1, MICU2, NDUFS7, SLC25A13, LPIN1, CD40LG, ACSL5, FOXM1, APLN, MYF5, SLC22A5, TKTL1, LMNA, SELL, ERV3-1, AIFM1, PLG, LOC107987479, ANXA1, NDUFA1, PRDX5, IL22, GZMA,
TIMM44, ENTPD1, DNMT3B, MAPK9, GLRX5, YY1, SLC27A1, CYP27B1, PLA2G6, RPS3, SST, ADRB2, YAP1, GSTM1, IFNAR1, F3, LETM1, NDUFA5, GATA4, TIMM17A, ATP5MC1, PRKG1, HSD17B10, AMPD1, MX1,
DRD2, TTR, ATP7A, CD81, MMP13, NEFL, ENO2, THBS1, ACSL3, AGO2, RRM2B, ATF5, TK2, GFER, CXCL9, ADCY10, GABPB1, KRT18, VAPB, GPBAR1, BCR, NR3C2, CUL3, SLC25A27, BCAT1,
NLRX1, EEF2, SLC7A5, PNPLA3, SLC1A3, ADIPOR2, USP30, CASP4, HNF1A, BAD, CDKN3, GPAM, CA2, PLIN5, MGLL, FGFR1, FABP5, CAPN1, TUFM, STAT6, AFG3L2, TGFB2, TKTL2, RAB5A, ADORA2A,
PFKP, NR1D1, CDC25C, PRDX4, PRKAA1, ALOX15, PRKCD, RET, CX3CL1, GATA3, PSAT1, CD74, RUNX1, CFTR, EEF1A2, BRCA2, CXCL2, PER2, TBX21, ELAVL1, COX6B1, MAPK11, RAD51, FOXO4, NR1I2,
AARS1, MGAM, COL1A2, FBP1, PON1, SLC25A14, SMPD1, BCL2L13, IGFBP3, CD3E, NOD2, IFNA2, MITF, PIWIL1, PDK3, BDH1, GPER1, CYP2C9, ETHE1, CD27, TMC6, PRL, AKAP1, NDUFA10, NMNAT2

Link: http://amigo.geneontology.org/amigo/term/GO:0005739
